peptidoglycan binding
Candida tropicalis MYA-3404, Gene Ontology annotations

Interacting selectively and non-covalently, in a non-covalent manner, with peptidoglycan, any of a class of glycoconjugates found in bacterial cell walls.

Identifier: GO:0042834
Parent terms: is a glycosaminoglycan binding
Aspect: molecular function
Evidence codes: IEA electronic annotation

Genes annotated directly (1):
- SSY1 (Ssy1p): enables, IEA
